IWS1 (Homo sapiens): relations recorded in curated interaction databases

IWS1 interacts with ACIN1 (BioGRID) [PMID 35831314]; ACTR1A (IntAct/BioGRID) [PMID 26496610]; AKT1 (BioGRID) [PMID 24462114]; AKT3 (BioGRID) [PMID 24462114]; ALYREF (BioGRID) [PMID 24462114]; APEX1 (BioGRID) [PMID 34079125]; ARGLU1 (IntAct) [PMID 30698747]; BCLAF1 (BioGRID) [PMID 35831314]; BRD4 (BioGRID) [PMID 32416067]; C1orf35 (BioGRID) [PMID 33961781]; CBX1 (IntAct/BioGRID) [PMID 26496610]; CCDC71 (BioGRID) [PMID 33961781]; CCDC88A (IntAct/BioGRID) [PMID 26496610]; CFAP141 (BioGRID) [PMID 33961781]; CHD4 (BioGRID) [PMID 28977666]; CIT (BioGRID) [PMID 31586073]; COL8A1 (BioGRID) [PMID 33961781]; CPSF6 (BioGRID) [PMID 35271311]; CSNK2A1 (IntAct/BioGRID) [PMID 22113938]; CTDP1 (IntAct/BioGRID) [PMID 26496610]; CTR9 (IntAct/BioGRID) [PMID 26344197, 26496610]; DAB2IP (IntAct/BioGRID) [PMID 26496610]; DDA1 (BioGRID) [PMID 37689310]; DDX23 (BioGRID) [PMID 34079125]; DDX41 (IntAct) [PMID 25920683].
IWS1 interacts with DHX15 (BioGRID) [PMID 22939629]; E2F4 (BioGRID) [PMID 35253629]; EFTUD2 (BioGRID) [PMID 28515276]; EIF5 (BioGRID) [PMID 35831314]; ELP6 (BioGRID) [PMID 22863883]; EMC2 (BioGRID) [PMID 27342126]; ENO1 (BioGRID) [PMID 22658674]; EP300 (BioGRID) [PMID 33742100]; ERCC6 (BioGRID) [PMID 31722399]; ERICH2 (BioGRID) [PMID 25416956]; ESR1 (IntAct/BioGRID) [PMID 31527615]; EZH2 (BioGRID) [PMID 27634302]; FAM162A (BioGRID) [PMID 22939629]; FGFR2 (BioGRID) [PMID 24462114]; FZR1 (BioGRID) [PMID 33306668]; GNL2 (BioGRID) [PMID 33961781]; H2BC10 (IntAct/BioGRID) [PMID 25281560, 34079125]; H2BC21 (BioGRID) [PMID 35271311]; H2BC4 (IntAct/BioGRID) [PMID 25281560, 34079125]; H2BC6 (IntAct/BioGRID) [PMID 25281560, 34079125]; H2BC7 (IntAct/BioGRID) [PMID 25281560, 34079125]; H2BC8 (IntAct/BioGRID) [PMID 25281560, 34079125]; H3-3A (BioGRID) [PMID 33961781, 36089195]; H3-3B (BioGRID) [PMID 33961781, 36089195]; H3C1 (BioGRID) [PMID 33961781, 36089195].
IWS1 interacts with H3C10 (BioGRID) [PMID 33961781, 36089195]; H3C11 (BioGRID) [PMID 33961781, 36089195]; H3C12 (BioGRID) [PMID 33961781, 36089195]; H3C2 (BioGRID) [PMID 33961781, 36089195]; H3C3 (BioGRID) [PMID 33961781, 36089195]; H3C4 (BioGRID) [PMID 33961781, 36089195]; H3C6 (BioGRID) [PMID 33961781, 36089195]; H3C7 (BioGRID) [PMID 33961781, 36089195]; H3C8 (BioGRID) [PMID 33961781, 36089195]; H4C1 (BioGRID) [PMID 30804502]; H4C11 (BioGRID) [PMID 30804502]; H4C12 (BioGRID) [PMID 30804502]; H4C13 (BioGRID) [PMID 30804502]; H4C14 (BioGRID) [PMID 30804502]; H4C15 (BioGRID) [PMID 30804502]; H4C16 (BioGRID) [PMID 30804502]; H4C2 (BioGRID) [PMID 30804502]; H4C3 (BioGRID) [PMID 30804502]; H4C4 (BioGRID) [PMID 30804502]; H4C5 (BioGRID) [PMID 30804502]; H4C6 (BioGRID) [PMID 30804502]; H4C8 (BioGRID) [PMID 30804502]; H4C9 (BioGRID) [PMID 30804502]; HDGFL2 (BioGRID) [PMID 33961781]; HMGA1 (BioGRID) [PMID 35271311].
IWS1 interacts with HMGB1 (IntAct/BioGRID) [PMID 29721183]; HSPA8 (BioGRID) [PMID 32687490]; HTATSF1 (BioGRID) [PMID 35831314]; KRTAP10-3 (BioGRID) [PMID 25416956]; KRTAP19-7 (BioGRID) [PMID 33961781]; LLGL2 (IntAct/BioGRID) [PMID 26496610]; MAB21L2 (IntAct/BioGRID) [PMID 30833792]; MILR1 (BioGRID) [PMID 33961781]; MOV10 (BioGRID) [PMID 22658674]; MRPS31 (BioGRID) [PMID 35831314]; NOLC1 (BioGRID) [PMID 35831314]; NUP43 (BioGRID) [PMID 37689310]; NUPR1 (BioGRID) [PMID 32780723]; NXF1 (BioGRID) [PMID 22658674]; PAF1 (BioGRID) [PMID 35831314]; PIP4K2A (IntAct/BioGRID) [PMID 28514442]; PLEKHA4 (BioGRID) [PMID 31091453]; POLR1G (BioGRID) [PMID 34079125]; POLR2A (BioGRID) [PMID 19141475]; PPM1A (IntAct/BioGRID) [PMID 27880917]; PRCC (IntAct/BioGRID) [PMID 26496610]; RAD18 (BioGRID) [PMID 31076518]; RNF40 (IntAct/BioGRID) [PMID 26496610]; RPL31 (BioGRID) [PMID 34079125]; RUVBL2 (BioGRID) [PMID 28561026].
IWS1 interacts with SAMD1 (IntAct/BioGRID) [PMID 26496610]; SDHB (BioGRID) [PMID 22939629]; SERF2 (BioGRID) [PMID 33961781]; SETD2 (BioGRID) [PMID 19141475, 24462114]; SF3B5 (IntAct/BioGRID) [PMID 26496610]; SHMT2 (BioGRID) [PMID 22658674]; SNRPA (BioGRID) [PMID 35271311]; SNRPC (BioGRID) [PMID 35271311]; SNRPF (BioGRID) [PMID 35271311]; SPCS1 (BioGRID) [PMID 33961781]; SRP9 (BioGRID) [PMID 35271311]; SRRM2 (BioGRID) [PMID 35831314]; SSRP1 (BioGRID) [PMID 35271311]; STAT2 (IntAct/BioGRID) [PMID 21988832]; SUPT16H (BioGRID) [PMID 26344197]; SUPT5H (IntAct/BioGRID) [PMID 26496610, 35271311]; SUPT6H (BioGRID) [PMID 19141475, 24462114]; TCEA1 (HPRD) [PMID 16648364]; TCOF1 (BioGRID) [PMID 35831314]; TIPARP (BioGRID) [PMID 35439318]; TOP1 (BioGRID) [PMID 35271311]; TOP2A (BioGRID) [PMID 35271311]; TRIM25 (BioGRID) [PMID 29117863]; TRIM67 (BioGRID) [PMID 36215168]; WDR48 (IntAct/BioGRID) [PMID 19615732].
IWS1 interacts with WDR76 (BioGRID) [PMID 31353912]; XPO1 (BioGRID) [PMID 26673895]; XRN2 (IntAct/BioGRID) [PMID 30021884]; YTHDC1 (BioGRID) [PMID 35831314]; ZNF330 (BioGRID) [PMID 34079125]; ZRANB1 (BioGRID) [PMID 35944360].